Organism: Homo sapiens
Source: miEAA, miRTarBase mature

microRNAs (8):
- hsa-let-7a-5p
- hsa-miR-141-3p
- hsa-miR-181a-5p
- hsa-miR-302c-5p
- hsa-miR-30d-5p
- hsa-miR-31-5p
- hsa-miR-520e-3p
- hsa-miR-5687

microRNA set: MAP4K4
